Nucleus of the solitary tract
Mus musculus, Enrichr library Allen Brain Atlas

Set type: genes expressed above or below the brain average in a brain structure
Resource: http://www.brain-map.org/

Up-regulated or higher (301):
A2m, A4galt, Abcc8, Abcc9, Abhd10, Acad9, Acsl3, Adam32, Adam9, ADSS, Agr2, Aif1, Prg3, Alg2, Alms1, Ankrd28, Ankrd55, Ankrd61, Apc2, Apoa5, Ar, Arhgap29, Arl2, Armcx5, Art5,
Asb12, Asb14, Asb2, Atg14, Atp1b4, Bean1, Bet1, Bhmt2, Bivm, Bmpr1b, Bpifa3, Brca1, C12ORF73, C16ORF58, C16ORF62, C19ORF44, C1galt1c1, C1ORF53, C5ar1, Cacna2d4, Caprin2, Ccdc82, Ccl11, Ccl17, Cd80,
Cecr2, Celsr1, Chrm5, Chrnb1, Clec1a, Cln8, Cngb3, Col8a1, Commd8, Comtd1, Creb3l2, Crebl2, Cst11, Cst7, Dbh, Dcdc5, Dcun1d4, Ddx11, DEFB116, Dipk1a, Dll4, Dmac2l, Dmxl1, Dnajb7, Dnase1l3,
Ehd4, Eif3f, Eif5, Elf4, Eps8l1, Etv3, Fam170a, Farsb, Fasn, Fech, Fgfr4, Fn1, Foxo4, Fzd10, Gabrr2, Gadd45gip1, Gal, Galnt12, Gemin5, Gfra3, Ghr, Ghsr, Gimap1-gimap5, Gjb3, Glipr2,
Gne, Gpr75, Gpx5, Greb1l, Hdhd3, Hectd3, Helt, Hjurp, Hmmr, Hmx1, Hoxa2, Hoxb2, Hoxb5, Hoxc4, Ido1, Idua, Ift74, Igdcc4, Il12rb1, Il1rl2, Il4ra, Ing1, Ints11, Ipo8, Itpkb,
Itpr2, Izumo1r, Jag2, Kat5, Kcna5, Kcna7, Kcnd1, Kcnj1, Kcnj13, Kcnj14, Kcnk18, Kdm5d, Mpp1, Klf1, Klhl14, Klkb1, Nrl, Leprot, Lfng, Lhfpl2, Lims1, Lin54, Lmx1a, LOC100505478, Lpin1,
Lrrc34, Lrriq4, Lrsam1, Lsp1, Ly6g6c, Ly6g6d, Mab21l2, Mad1l1, Mafk, Marchf8, Mavs, Mecp2, Mfap5, Mfsd1, Mgam, Mgat4a, Mier3, Mmut, Mospd3, Mpz, Mrpl10, Mrpl19, Mrpl22, Mrpl9, Msgn1,
Mthfsd, Mto1, Mtor, Mvd, Mvk, Nccrp1, Nek9, Nfatc2ip, Nkrf, Nmral1, Nod1, Npff, Nsdhl, Ntrk1, Nup205, Nus1, Nynrin, Oat, Olig3, Or10j5, Or51s1, Osbpl1a, P2ry14, Pafah1b3, Parn,
Pax4, Pax7, Pax8, Pcsk4, Pde3b, Phf6, Phox2a, Phox2b, Pigx, Pikfyve, Plac8, Plekhn1, Plin2, Poglut1, Prpf3, Psen1, Psmf1, Ptch1, Ptgr2, Ptov1, Ptpn7, Pus7, Tns1, Rasgrp3, Rbms3,
Rgs10, Rida, Rnf168, Rrm1, S1pr3, Samhd1, Sc5d, Scgb3a1, Scgn, Scrib, Sdr16c5, Sfmbt1, Sfxn5, Siglece, Sit1, Slc18a3, Slc25a40, Slc35h1, Sat2, Slc39a6, Slc4a8, Slc6a16, Slc7a7, Slc9d1, Slco1c1,
Smarcal1, Snrpd3, Sox11, Sox9, Spag4, Spint4, Ssr1, St8sia4, Steap4, Stk17b, Sucnr1, Sumo3, Sycp3, Taar9, Taf5, Tagln2, TAZ, Tbx6, Tcirg1, Tex11, Tlr7, Tmco5a, Tmem208, Tmem39a, Tmem43,
Trim72, Trpv1, Tsc1, Ttc34, Txn1, Tyms, Tyw2, Ube2r2, Ubfd1, Ubr1, Ubxn10, Ubxn7, Vat1, Vit, Vrtn, Vsx2, Wdr70, Wfikkn1, Wif1, Wt1, Xpnpep2, Zfhx4, Zfx, Zic3, Zmym4,
ZNF773

Down-regulated or lower (300):
Rnf2, Acad10, Lrrc3b, Gga1, Rnasek, Srpk3, Anpep, C10ORF32, Tmbim6, Slc25a35, Cog2, Srpx2, Hsd17b4, Dhx30, C12ORF10, Fiz1, Rpap2, C1ORF54, Acp2, Rcc1, Hbs1l, Nedd4l, Xpo1, ZNF644, Atg10,
Ccng1, Nxnl1, Mageh1, Gatd1, Tbc1d13, Slc23a1, Pigyl, Tspyl1, Mgat1, Padi6, Arg1, Efcab5, Trp53rkb, Bcl2l10, Fermt1, Nars2, Pank3, Zcchc9, Nrap, Cul2, Slc6a14, Nkd1, Nop16, Mpg, Brox,
Blk, Kras, Dpagt1, Cox7a2, Mfap2, Med27, Ido2, Ucp2, Accs, Ndufb11, Rln1, Pafah1b2, Miox, Polr3f, Mettl8, Gata5, ZNF275, Phtf2, Apip, Mettl25b, Vti1b, Cnot10, Nxt1, Tecpr1, Cybb,
Polr1g, Exosc7, Vmac, Kmt5b, Fbxw4, Slc5a11, Fars2, Aup1, Nck2, Bspry, Rab24, Pprc1, Sox18, Cort, Smpd4, Bpifb4, Lyplal1, Antxrl, Osgep, Lmbr1, Enox1, Fbxo32, Myf6, Epsti1, Myl6b,
C1ORF177, Sirt3, Ocm, Tdrd3, Arf6, Nudc, Abhd16a, Heatr6, Tex13a, A3galt2, Araf, Ccl22, Mrps16, Amacr, Slc15a2, Rnf8, Tgm4, SERPINB4, Serpinb11, Mnd1, Mical2, Dnajb11, Nadsyn1, Shmt1, Alas1,
Hyal1, Riok2, Ssr3, Plek2, Tlcd4, Xrcc4, Sds, Arhgap24, CYP3A5, Mbl2, Sdhc, Banp, Aldh3a2, Mtx1, Kcnk10, Pck2, Cdc42ep2, Kdm3a, Bhlha15, Fgg, Phf23, Cbx2, Rab27a, Nox4, Btg2,
Nudt1, Sema5b, F13b, Esco1, Ebp, Or4k2, Atg13, Cybrd1, Twsg1, Pkm, Armc5, Prr12, Ube2h, Lrrc18, Tmem168, Calhm2, Mettl22, Or4b1, Rnase13, Pdc, Upk3a, Alkbh7, Gast, Smc5, Rps15,
Rnf180, Farp2, Gin1, Eef1g, Ambn, Zfpl1, Hoxb1, Rpe, Olah, Ahsa1, Sdhaf4, Degs2, Plec, Cldn6, Rnf141, Rad51ap1, Lrrc40, Gnpat, Med22, Matn4, Ccdc7a, Herc1, Mtmr10, Dgkg, Fkbp1a,
Psmb8, Pcdha7, Coro1a, C16ORF70, Pecr, Rcn3, Flcn, Ces4a, Carm1, Agxt, Sh3bp2, B3galnt1, Rnpc3, Col18a1, Zscan20, Pdzd4, Fmo2, Nono, Sytl4, Grhl1, Lect2, Ect2, Sh3yl1, Snrnp70, Rgmb,
Fgf3, Mtif2, Hacl2, Wipf1, Xrcc2, Serpinc1, Rmnd1, Col22a1, Ang, Nmi, Cdca3, Ccnl2, F3, Yipf5, Slc4a1ap, Rnf144b, Necap2, C5ORF30, Eng, Wdr5, Isca1, Gps1, Cryz, Arhgap45, Tpsg1,
Poglut2, Il18, Chd1l, Dync1li1, Nupr1, Zswim1, Comt, Mab21l3, FAHD2B, Reep3, Sar1a, Spp2, Mcoln2, Cd40, Rbbp6, Nipal2, Eif4ebp2, Cwf19l1, Trappc9, C11ORF24, Chac2, Alg3, Smtnl1, Rfc4, Fam20b,
Capg, Tlr6, SERPINA1, Spats2, Cdc42ep1, Fgb, Phlda1, Gbp7, Cog8, Hsd3b2, Zfand6, Dnajc4, Pglyrp1, Eif3m, Scly, Tagap, Lyrm2, Mprip, Pank1, Cenpm, Kif18a, Ssx2ip, Anxa13, Ccnb1, Uhrf1
